# mesodermal cell differentiation

Organism: Danio rerio
Source: Gene Ontology annotations
Aspect: biological process
Evidence codes: IGI genetic interaction

The process in which a relatively unspecialized cell acquires the specialized features of a mesoderm cell.

Genes annotated directly (1):
- rock2a (rho-associated, coiled-coil containing protein kinase 2a): acts upstream of or within, IGI with rock2a, ZFIN:ZDB-GENE-070117-2418 PMID:19509062; IGI with rock2a, lft1 PMID:19509062

Further genes annotated to more specific terms (12):
- smad4a (SMAD family member 4a)
- smad2 (SMAD family member 2)
- msgn1 (mesogenin 1)
- tal1 (T-cell acute lymphocytic leukemia 1)
- hoxd4a (homeobox D4a)
- aggf1 (angiogenic factor with G-patch and FHA domains 1)
- lclat1 (lysocardiolipin acyltransferase 1)
- etv5a (ETS variant transcription factor 5a)
- erg (ETS transcription factor ERG)
- foxh1 (forkhead box H1)
- vsx1 (visual system homeobox 1 homolog, chx10-like)
- wnt8a (wingless-type MMTV integration site family, member 8a)

Identifier: GO:0048333
Synonyms: mesoderm cell differentiation
Parent terms: is a cell differentiation; part of mesoderm formation
Child terms with annotated genes: mesodermal cell fate commitment (5); axial mesodermal cell differentiation (1); paraxial mesodermal cell differentiation (2); hemangioblast cell differentiation (6)
